Organism: Caenorhabditis elegans
Source: Alliance of Genome Resources disease annotations
Evidence codes: IEA electronic annotation

Associated genes (2):
- snfc-5 (SWI/SNF Subunit INI1 DNA binding domain-containing protein): implicated via orthology, IEA based on SMARCB1 (Hsa)
- coq-6 (Ubiquinone biosynthesis monooxygenase COQ6, mitochondrial): implicated via orthology, IEA based on COQ6 (Sce)

Further genes annotated to more specific terms (1):
- nfm-1 (FERM domain-containing protein)

Disease: schwannomatosis
A RASopathy characterized by the development of schwannomas or hybrid nerve sheath tumors.
Identifier: DOID:3204
Synonyms: congenital cutaneous neurilemmomatosis; neurilemmomatosis; neurinomatosis; SWN
Parent terms: is a RASopathy; is a neurilemmoma; is a neurofibromatosis
Child terms with annotated genes: schwannomatosis 1 (1); vestibular schwannomatosis (2)
